GO term: negative regulation of lung goblet cell differentiation
Species: Rattus norvegicus
Database: Gene Ontology annotations
Description: Any process that stops, prevents or reduces the frequency, rate or extent of lung goblet cell differentiation.
Identifier: GO:1901250
Synonyms: down regulation of lung goblet cell differentiation; down regulation of pulmonary goblet cell differentiation; down-regulation of lung goblet cell differentiation; down-regulation of pulmonary goblet cell differentiation; downregulation of lung goblet cell differentiation; downregulation of pulmonary goblet cell differentiation
Parent terms: is a negative regulation of epithelial cell differentiation; is a negative regulation of multicellular organismal process; is a regulation of lung goblet cell differentiation
Regulates: negatively regulates lung goblet cell differentiation
Aspect: biological process
Evidence codes: ISO sequence orthology

Genes annotated directly (2):
- Foxp4 (forkhead box P4): acts upstream of or within, ISO
- Foxp1 (forkhead box P1): acts upstream of or within, ISO
